Organism: Homo sapiens
Source: miEAA, miRTarBase mature

microRNAs (34):
hsa-miR-124-3p, hsa-miR-126-5p, hsa-miR-128-3p, hsa-miR-16-2-3p, hsa-miR-16-5p, hsa-miR-193a-3p, hsa-miR-193b-3p, hsa-miR-195-3p, hsa-miR-21-5p, hsa-miR-216a-3p, hsa-miR-27a-3p, hsa-miR-27b-3p, hsa-miR-3156-5p, hsa-miR-32-3p, hsa-miR-320a-3p, hsa-miR-338-5p, hsa-miR-3681-3p, hsa-miR-4438, hsa-miR-4476, hsa-miR-4477a, hsa-miR-4678, hsa-miR-4695-3p, hsa-miR-4733-5p, hsa-miR-4781-5p, hsa-miR-4795-3p,
hsa-miR-5007-5p, hsa-miR-513a-5p, hsa-miR-615-3p, hsa-miR-625-5p, hsa-miR-665, hsa-miR-6787-3p, hsa-miR-6876-5p, hsa-miR-7-5p, hsa-miR-766-5p

microRNA set: PPIF
